Relations of Homo sapiens LDHAL6B in MSigDB transcription factor motif sets, through Pathway Commons

LDHAL6B has its expression controlled by AR; SREBF1; STAT4.